Disease: corpus callosum agenesis-abnormal genitalia syndrome
Species: Xenopus laevis
Database: Alliance of Genome Resources disease annotations
Description: A syndrome characterized by agenesis of the corpus callosum, severe intellectual disability, seizures, and spasticity with males showing a severe phenotype and females showing a mild or non-affected phenotype that has material basis in mutation in ARX on chromosome Xp21.3.
Identifier: DOID:0112151
Synonyms: ACC-abnormal genitalia syndrome; ACC with abnormal genitalia; agenesis of corpus callosum with abnormal genitalia; corpus callosum agenesis with abnormal genitalia; microcephaly-corpus callosum agenesis-abnormal genitalia syndrome; Proud-Levine-Carpenter syndrome
Parent terms: is a X-linked monogenic disease; is a intellectual disability; is a syndrome; is a Urogenital Abnormalities; is a Agenesis of Corpus Callosum
Evidence codes: IEA electronic annotation

Associated genes (2):
- arx.L (aristaless related homeobox L homeolog): implicated via orthology, IEA based on ARX (Hsa)
- arx.S (aristaless related homeobox S homeolog): implicated via orthology, IEA based on ARX (Hsa)
